Organism: Homo sapiens
Source: DisGeNET, all sources
Class: Disease or Syndrome

Score below 0.1, mostly text-mined (22):
- TGFB2 (transforming growth factor beta 2)
- FN1 (fibronectin 1)
- CAT (catalase)
- EGFR (epidermal growth factor receptor)
- GALK1 (galactokinase 1)
- GALT (galactose-1-phosphate uridylyltransferase)
- SFN (stratifin)
- CFH (complement factor H)
- TNC (tenascin C)
- IL6 (interleukin 6)
- IL10 (interleukin 10)
- IL13 (interleukin 13)
- SMAD2 (SMAD family member 2)
- MMP2 (matrix metallopeptidase 2)
- MMP9 (matrix metallopeptidase 9)
- MMP13 (matrix metallopeptidase 13)
- PLXNA2 (plexin A2)
- TGFBI (transforming growth factor beta induced)
- TPM2 (tropomyosin 2)
- WRN (WRN RecQ like helicase)
- ACD (ACD shelterin complex subunit and telomerase recruitment factor)
- MIR30A (microRNA 30a)

Disease: After-cataract
UMLS: C1306068
